TDG (Homo sapiens): relations recorded in curated interaction databases

TDG interacts with AICDA (IntAct) [PMID 21722948]; APBB2 (IntAct) [PMID 32814053]; APEX1 (DIP/BioGRID) [PMID 20696907, 28986522]; AR (BioGRID) [PMID 12874288]; CREBBP (BioGRID) [PMID 11864601, 17060459, 24394593, 24532795, 24748645, 28680062]; CRK (IntAct/BioGRID) [PMID 25814554]; DDX39B (BIND/IntAct/HPRD) [PMID 14667819]; DNMT3A (BioGRID) [PMID 35414793]; DNMT3B (BioGRID) [PMID 18452947]; DTL (BioGRID) [PMID 24962565]; E2F1 (BIND) [PMID 12808131]; EP300 (BioGRID/HPRD) [PMID 11864601]; EPM2A (BioGRID) [PMID 26493215]; ESR1 (IntAct/BioGRID/HPRD) [PMID 12874288, 16282588]; EXOC4 (BioGRID) [PMID 35831314]; FANCA (BioGRID) [PMID 28215707]; GADD45A (IntAct) [PMID 21722948]; GRN (IntAct) [PMID 32814053]; HSPB1 (IntAct) [PMID 32814053]; HUS1 (BioGRID) [PMID 17855402]; IKZF1 (BioGRID) [PMID 21988832]; JUN (HPRD) [PMID 1631061]; JUNB (IntAct/BioGRID) [PMID 21988832]; KDM6B (BioGRID) [PMID 26544625]; KIF1B (IntAct) [PMID 32814053].
TDG interacts with MX1 (BioGRID) [PMID 25447205]; MYC (IntAct/BioGRID) [PMID 21150319, 26496610]; NAA10 (BioGRID) [PMID 35831314]; NCOA1 (IntAct) [PMID 16282588]; NEFL (IntAct) [PMID 32814053]; NFYA (BioGRID) [PMID 35831314]; NKX2-1 (HPRD) [PMID 11438542]; NPM1 (BioGRID) [PMID 12874288, 24394593]; NR3C1 (BioGRID) [PMID 12874288]; NXF1 (BioGRID) [PMID 22658674]; PCNA (BioGRID) [PMID 24962565]; PDAP1 (BioGRID) [PMID 35831314]; PGR (IntAct/BioGRID) [PMID 12874288, 16282588]; PML (BioGRID/HPRD) [PMID 12874288, 15569683, 17060459, 24394593]; POLR2H (BioGRID) [PMID 35831314]; PRPS1 (IntAct) [PMID 32814053]; RAB11FIP1 (BioGRID) [PMID 35831314]; RAD1 (BioGRID) [PMID 17855402]; RAD23B (BioGRID/HPRD) [PMID 12505994, 34111398]; RAD51 (BioGRID) [PMID 35061896]; RAD9A (BioGRID) [PMID 17855402]; RARA (BioGRID) [PMID 12874288, 24394593]; RNF11 (IntAct) [PMID 32814053]; RNF4 (BioGRID) [PMID 20696907]; ROCK2 (BioGRID) [PMID 35831314].
TDG interacts with RXRA (BioGRID/HPRD) [PMID 12874288]; SERBP1 (BioGRID/HPRD) [PMID 16679534]; SETX (IntAct/BioGRID) [PMID 24244371]; SIRT6 (BioGRID) [PMID 23240041]; SKIL (IntAct/BioGRID/HPRD) [PMID 15231748]; SMAD4 (IntAct/BioGRID/HPRD) [PMID 15231748]; SNCA (IntAct) [PMID 32814053]; SNIP1 (IntAct/HPRD) [PMID 15231748]; SNX2 (BioGRID) [PMID 35831314]; STAT3 (IntAct/BioGRID) [PMID 25814554]; SUMO1 (IntAct/BioGRID/HPRD) [PMID 10961991, 11889051, 15959518, 16524884, 16763556, 17060459 and 1 more]; SUMO2 (IntAct/BioGRID/HPRD) [PMID 11889051, 16524884, 16626738, 19394292]; SUMO3 (BioGRID/HPRD) [PMID 11889051, 16620772]; TAF1 (BIND) [PMID 12808131]; TCF4 (BioGRID) [PMID 24532795]; TFG (BioGRID) [PMID 35831314]; THRA (BioGRID/HPRD) [PMID 12874288]; TP53 (BioGRID) [PMID 10961991, 18951877]; TP63 (BioGRID) [PMID 18951877]; TP73 (BioGRID) [PMID 10961991, 18951877]; TRIM25 (BioGRID) [PMID 29117863]; TTC4 (BioGRID) [PMID 35831314]; TTR (IntAct) [PMID 32814053]; UBE2I (BioGRID) [PMID 17060459, 18691969, 24753249]; VDR (BioGRID/HPRD) [PMID 12874288].
TDG interacts with WFS1 (IntAct) [PMID 32814053]; XPC (BioGRID) [PMID 12505994]; XRCC1 (BioGRID) [PMID 34111398]; ZNF384 (BioGRID) [PMID 35831314]; ZSCAN26 (IntAct/BioGRID) [PMID 26496610].